ZSCAN5B (zinc finger and SCAN domain containing 5B)
Homo sapiens, ChEA3 tissue library, cervix

Content: genes co-expressed with the factor in samples of this tissue

Co-expressed genes (300):
RP11-93L14.1, ATF5, TNNC2, FITM1, RPL14P1, CFAP161, AC068724.1, RPL23AP42, RNPS1P1, MCCD1P2, BORCS8-MEF2B, AC034198.7, U82671.8, UTS2R, RP11-614F17.1, OR6P1, SAMD10, AC017081.2, AC083760.1, FGF17, FSHB, PCBD1, TEKT5, PPDPF, RPS2P5,
RP11-334E6.4, TRIR, CCND3P1, AC008984.6, SSTR5, TNRC18P2, SPATA45, TMEM174, RRAS, WBP1LP2, RP11-357K9.2, RP11-537H15.4, MTND5P33, ZNF768, PIERCE1, SAP18P2, RP11-725G5.3, PHOSPHO1, AC004692.5, RPS26P47, JOSD2, ZP2, GFY, MYH6, AC004057.1,
OTOS, RP11-472G23.3, SPR, MT1DP, RPS2, RTL8A, AL109927.1, DMRT3, AC005943.2, HS3ST6, PRKAR1B, PRR13, FBXL16, SLX9, CDC37, ATP5MF-PTCD1, ZNF784, CTD-2021A8.3, FAM27B, RBP2, HMGN1P38, SMPD4P2, ORAI1, AP000275.65, MEA1,
RP11-311H10.7, AC012314.1, AC012314.2, AC012314.3, AC012314.4, AC012314.5, AC012314.6, CCDC86, UBQLN4, TTC9B, RPS26P31, AC079250.1, AC008592.3, RPL12P4, LHPP, GFRA3, FBL, PPBPP2, CPTP, RPL13P12, GAGE2E, RPS15, LSM12P1, DNTT, RASGEF1C,
NFKBIL1, CTD-2134P3.2, RP11-421N8.1, MEN1, BCL7B, AC003005.4, SAMD1, MRPS2, RPS26P11, MRPL2, PLP2, KMT5AP1, RBAK-RBAKDN, RPS26P15, DMTN, FXYD5, RP13-672B3.2, HCG4B, AC006011.4, CTDNEP1, RPS2P55, SRP9P1, MRPS24, MMP23B, CAPNS1,
RPS26P8, RP5-1087E8.2, UBQLN4P1, RPL29, SYNGR4, KCNH4, CKS1BP3, RP11-5A19.5, TBCC, ZNF358, KRTAP3-1, CDK5R2, RP11-212D19.4, DCAF8L2, HLA-U, ANKRD24, RP11-494O16.3, PAGR1, ST20-MTHFS, MRPS18A, RP11-40F6.1, PA2G4, FHL3, COPE, RP11-640N20.1,
POU3F1, ELK1, PSMC1P12, WIZ, RP11-736N17.11, ZNF593, C10orf90, CA5BP1, SGTA, SPINDOC, VPS37C, MT-CO3, COX5BP6, HYAL3, RP1-159M24.1, SURF2, PITPNA, AC234582.1, CGA, RAMACL, RP11-396M11.1, RNF208, IGLJCOR18, GALR2, CCDC124,
SORBS3, FTH1, RPS2P7, IL33R, PIGT, NTS, MPG, CSPG5, RPS4XP3, CTD-3057O21.1, COQ9, AC129492.1, MRGPRD, RP11-638I8.1, SHD, ZNF837, AC104532.2, GNMT, RP11-109N23.6, EEFSEC, ENDOG, B4GALT2, RP5-1022E24.6, CTAG1B, MRPL28,
UPF3AP1, AC068134.10, FARSA, UGT1A10, SRM, CCNB3, ZNF579, UBL7, PYCR1, SLPI, PHB1, RP11-56M3.1, CALR4P, HSPB1P2, AC006449.1, AC006449.2, MCRIP2P1, NOB1, PRELID1, MRPL12, GARIN5A, RP11-113K21.3, PPP1R11, MRPL4, BANF1P2,
SOAT2, SYDE1, CLMB, ABHD17C, PRKCSH, GNL3LP1, AC016629.7, GZMM, SYS1-DBNDD2, ZNF653, MRPL37, FBRSL1, RPS28P7, SLX9P3, AGPAT2, ZFPL1, INTS15, RBM38, RAD23A, HMGB3P7, HOXC10, RP11-512M8.5, RP11-432M8.8, AC005077.14, C1QL1,
PSAT1P3, RP13-685P2.8, CAP2P1, CHCHD4, CDPF1, RRP9, BBLN, COA4, UBL4A, NOC4L, POMGNT2, RP11-226L15.1, SAC3D1, HHLA1, CDC34, PRR14, POLR2F, MAPKAPK3, AC006548.19, EMD, COMMD3-BMI1, CP, EMC6, APEX2, VPS72,
WFDC10B, RP11-435F17.3, PDAP1, FOXF2, RTL8C, SLC25A1P5, ZBTB12, NMRAL1, AGPAT1, FOXC1, HSPBP1, CLDND2, THAP4, SLC19A1, PEMT, SH2B2, SRMS, ZNF865, TCF3, SCAMP2, KLK1, TMEM158, ZNF524, TPBG, RP11-566K11.2
